Pathway: 2-ketoglutarate dehydrogenase complex
Species: Mus musculus
Database: MouseCyc, ConsensusPathDB

Genes (4):
- Ogdh (oxoglutarate (alpha-ketoglutarate) dehydrogenase (lipoamide))
- Dhtkd1 (dehydrogenase E1 and transketolase domain containing 1)
- Dlst (dihydrolipoamide S-succinyltransferase)
- Dld (dihydrolipoamide dehydrogenase)
